Organism: Homo sapiens
Source: Harmonizome dataset Pathway Commons Protein-Protein Interactions
Set type: interacting protein
Association: protein-protein associations from low-throughput or high-throughput protein-protein interaction data
Measurement: association by data aggregation

Genes (285):
AARSD1, ACACA, ACAD11, ACTB, ACTG1, ADRM1, AHNAK, AHSA1, AIFM1, AMT, ANO5, ANXA1, AP1B1, AP2A1, AP2A2, AP2B1, AP2M1, AP2S1, APOB, APP, ARMC8, ATP2A2, ATP2B4, ATP5F1A, ATP5F1B,
ATXN2L, AURKA, B3GNT9, BAG2, BAG3, BAG4, BAIAP2, BAP1, BCR, CANX, CAPRIN1, CCT2, CCT3, CCT4, CCT5, CCT8, CD93, CDC37, CDH1, CDK1, CDK9, CDKN1A, CEP250, CEP57, CEP76,
CFTR, CHUK, COL17A1, COP1, COPB1, CREBBP, CSE1L, CSTA, CTNNA1, CTNNA2, CTNNB1, CTNND1, CUL3, DBR1, DCP1A, DDX6, DECR1, DNAJA1, DNAJA2, DNAJB1, DNAJB11, DNAJB12, DNAJB6, DNAJC7, DNAJC9,
EDC3, EEF1A1, EEF1AKMT3, EGFR, EIF4E, EIF4EBP1, EIF4ENIF1, EIF4G1, EIF4G3, ELOB, ELOC, EMD, EP300, ERBB2, ERRFI1, EWSR1, FABP5, FAU, FBXO25, FBXO3, FBXW11, FKBPL, FLYWCH2, GABRB1, GEMIN5,
GGCT, GPR37, GPS1, GRB2, GSTM5, GSTT1, H1-1, H1-10, H1-6, H2AC1, H2AC12, H2AC13, H2AC14, H2AC19, H2AC20, H2AC25, H2AC4, H2AC6, H2AC7, H2AJ, H4C6, HAUS2, HCLS1, HDAC6, HLA-A,
HNRNPA1, HNRNPH1, HSF1, HSF2, HSP90AA1, HSP90AB1, HSPA1B, HSPA1L, HSPA4, HSPA4L, HSPA5, HSPA6, HSPA7, HSPA8, HSPA9, HSPB1, HSPBP1, HSPD1, HSPH1, HYOU1, IKBKB, IKBKG, ITGB4, KHNYN, LGALS3,
LGR4, LMNA, LMO7, MAP1LC3A, MAP3K3, MCCC2, MEOX2, MEPCE, MET, METTL21A, MLF2, MMP14, NADSYN1, NCBP2, NCOA2, NELL1, NHERF1, NHERF2, NOS2, NUP98, NYNRIN, OCRL, PABPC4, PARN, PARP1,
PARP2, PCMT1, PDCD6, PFDN5, PHLDA1, PPP1CC, PPP2R1A, PRKDC, PRKN, PSMA1, PSMA2, PSMA3, PSMA4, PSMA5, PSMA6, PSMA7, PSMB1, PSMB2, PSMB3, PSMB4, PSMB5, PSMB6, PSMB7, PSMC1, PSMC2,
PSMC3, PSMC4, PSMC5, PSMC6, PSMD1, PSMD11, PSMD12, PSMD13, PSMD2, PSMD3, PSMD4, PSMD6, PSMD7, PSMD8, PSME2, PSME4, PTPRD, PTPRF, RACK1, RAE1, RBM25, RCN2, RIPK2, RPL17, RPL22,
RPS11, RPS15, RPS18, RPS19BP1, RPS26P11, RPS4X, RYR2, S100A7, SAE1, SCHIP1, SEC24C, SERAC1, SERPINB4, SFN, SFPQ, SGPL1, SHC1, SIRT7, SLC3A2, SLC7A5, SNCA, SNHG32, SNX4, SPRR1A, SQOR,
SRC, ST13, STUB1, SUMO2, SUMO3, SUSD1, TAB2, TFG, THEM6, TP53, TPM3, TTC1, TUBA1A, TUBA1C, TUBA4A, TUBB, TUBB1, TUBB3, TUBB4A, TUBB4B, TUFM, TXLNG, UBASH3B, UBB, UBC,
UBE2N, UBE4B, UBL4A, UCHL5, UNC45B, USP9X, VPS13A, XPO1, XRN2, YTHDF1

Gene list: HSPA2
heat shock 70kDa protein 2.  (NCBI Entrez Gene Database, 3306)
Link: http://www.ncbi.nlm.nih.gov/gene/3306
